# Sezary's disease

Organism: Homo sapiens
Source: Alliance of Genome Resources disease annotations
Evidence codes: IEP expression pattern

A form of cutaneous T-cell lymphoma manifested by generalized exfoliative ERYTHRODERMA; PRURITUS; peripheral lymphadenopathy, and abnormal hyperchromatic mononuclear (cerebriform) cells in the skin, LYMPH NODES, and peripheral blood (Sezary cells).

Associated genes (1):
- STAT4 (signal transducer and activator of transcription 4): marker, IEP PMID:16403914

Identifier: DOID:8541
Synonyms: Sezary's lymphoma; Sezary disease; Sezary erythroderma; Sezary Lymphoma; Sezary syndrome
Parent terms: is a primary cutaneous T-cell non-Hodgkin lymphoma
